Organism: Homo sapiens
Source: GenCC gene-disease validity submissions

Genes (1):
- CRYGD (crystallin gamma D): strong (autosomal dominant, Ambry Genetics); strong (autosomal dominant, Labcorp Genetics (formerly Invitae)) PMID:10704279 PMID:17724170; definitive (autosomal dominant, G2P) PMID:9927684 PMID:10521291

Disease: cataract 4 multiple types
Identifier: MONDO:0007281
